# hsa-miR-30e*

Organism: Homo sapiens
Source: miRecords validated targets

Validated targets (1):
- IŒ∫BŒ±: PMID 22156201
